# Esrra (estrogen related receptor, alpha)

Organism: Mus musculus
Source: DoRothEA
Confidence scale: A (highest, curated) to E (lowest, predicted from motifs or co-expression)

Confidence C, negative mode of regulation (1):
- Nr2f6 (nuclear receptor subfamily 2, group F, member 6)

Confidence C, positive mode of regulation (67):
- Tmco4 (transmembrane and coiled-coil domains 4)
- Ascc2 (activating signal cointegrator 1 complex subunit 2)
- Llgl2 (LLGL2 scribble cell polarity complex component)
- Slc22a23 (solute carrier family 22, member 23)
- Msi2 (musashi RNA-binding protein 2)
- Atp1b1 (ATPase, Na+/K+ transporting, beta 1 polypeptide)
- Mgll (monoglyceride lipase)
- Dlg2 (discs large MAGUK scaffold protein 2)
- Por (cytochrome p450 oxidoreductase)
- Nfatc2 (nuclear factor of activated T cells, cytoplasmic, calcineurin dependent 2)
- Bhlhe40 (basic helix-loop-helix family, member e40)
- Dmd (dystrophin, muscular dystrophy)
- Mapkap1 (mitogen-activated protein kinase associated protein 1)
- Niban2 (niban apoptosis regulator 2)
- Pik3c2b (phosphatidylinositol-4-phosphate 3-kinase catalytic subunit type 2 beta)
- Stard10 (StAR related lipid transfer domain containing 10)
- Stn1 (STN1, CST complex subunit)
- Sox6 (SRY (sex determining region Y)-box 6)
- Acss2 (acyl-CoA synthetase short-chain family member 2)
- Ephb4 (Eph receptor B4)
- Rbm47 (RNA binding motif protein 47)
- Cyp19a1 (cytochrome P450, family 19, subfamily a, polypeptide 1)
- Tmem164 (transmembrane protein 164)
- Slc9a1 (solute carrier family 9 (sodium/hydrogen exchanger), member 1)
- Synpo (synaptopodin)
- Ogdh (oxoglutarate (alpha-ketoglutarate) dehydrogenase (lipoamide))
- Vdr (vitamin D (1,25-dihydroxyvitamin D3) receptor)
- Syt12 (synaptotagmin XII)
- Acss1 (acyl-CoA synthetase short-chain family member 1)
- Strbp (spermatid perinuclear RNA binding protein)
- Gtf2ird1 (general transcription factor II I repeat domain-containing 1)
- Nfia (nuclear factor I/A)
- Ndufaf6 (NADH:ubiquinone oxidoreductase complex assembly factor 6)
- Ppp5c (protein phosphatase 5, catalytic subunit)
- Hk1 (hexokinase 1)
- Rara (retinoic acid receptor, alpha)
- Capn2 (calpain 2)
- Txnrd1 (thioredoxin reductase 1)
- Bcl3 (B cell leukemia/lymphoma 3)
- Gsn (gelsolin)
- Dnajb12 (DnaJ heat shock protein family (Hsp40) member B12)
- Trib3 (tribbles pseudokinase 3)
- P3h2 (prolyl 3-hydroxylase 2)
- Capn8 (calpain 8)
- Myo18a (myosin XVIIIA)
- Tgm2 (transglutaminase 2, C polypeptide)
- Greb1 (gene regulated by estrogen in breast cancer protein)
- Slc35f6 (solute carrier family 35, member F6)
- Pnkd (paroxysmal nonkinesiogenic dyskinesia)
- Tenm4 (teneurin transmembrane protein 4)
- Dnajc5b (DnaJ heat shock protein family (Hsp40) member C5 beta)
- Nhsl3 (NHS like 3)
- Cuedc1 (CUE domain containing 1)
- Mark2 (MAP/microtubule affinity regulating kinase 2)
- Rgs6 (regulator of G-protein signaling 6)
- Pak4 (p21 (RAC1) activated kinase 4)
- Xylt1 (xylosyltransferase 1)
- Rap1gap (Rap1 GTPase-activating protein)
- Baiap2l1 (BAI1-associated protein 2-like 1)
- Ppfibp2 (PTPRF interacting protein, binding protein 2 (liprin beta 2))
- Erbb2 (erb-b2 receptor tyrosine kinase 2)
- Naaladl2 (N-acetylated alpha-linked acidic dipeptidase-like 2)
- Nrxn1 (neurexin I)
- Wnk2 (WNK lysine deficient protein kinase 2)
- Hdac11 (histone deacetylase 11)
- Adgrg1 (adhesion G protein-coupled receptor G1)
- Dennd1a (DENN domain containing 1A)
